# IOX1

Organism: Homo sapiens
Source: Probes & Drugs

Targets (19):
- A085R: cellular pActivity 4.33
- ALKBH1 (alkB homolog 1, histone H2A dioxygenase): biochemical pActivity 4.99
- ALKBH5 (alkB homolog 5, RNA demethylase): cellular pActivity 5.54
- EGLN1 (egl-9 family hypoxia inducible factor 1): inhibitor; biochemical pActivity 4.48
- FTO (FTO alpha-ketoglutarate dependent dioxygenase): biochemical pActivity 5.48
- KDM2A (lysine demethylase 2A): biochemical pActivity 4.82
- KDM3A (lysine demethylase 3A): inhibitor; biochemical pActivity 7.0
- KDM4A (lysine demethylase 4A): biochemical pActivity 5.77; cellular pActivity 4.06
- KDM4B (lysine demethylase 4B): biochemical pActivity 6.7
- KDM4C (lysine demethylase 4C): inhibitor; biochemical pActivity 6.22
- KDM4D (lysine demethylase 4D): biochemical pActivity 6.7
- KDM4E (lysine demethylase 4E): biochemical pActivity 6.52
- KDM5C (lysine demethylase 5C): biochemical pActivity 4.6
- KDM6A (lysine demethylase 6A): biochemical pActivity 6.7
- KDM6B (lysine demethylase 6B): inhibitor; biochemical pActivity 5.8
- L3MBTL1 (L3MBTL histone methyl-lysine binding protein 1): biochemical pActivity 4.8
- TET1 (tet methylcytosine dioxygenase 1): biochemical pActivity 6.37; cellular pActivity 5.0
- TET2 (tet methylcytosine dioxygenase 2): biochemical pActivity 6.12; cellular pActivity 5.24
- TET3 (tet methylcytosine dioxygenase 3): cellular pActivity 5.92
